Organism: Gallus gallus
Source: Gene Ontology annotations
Aspect: molecular function
Evidence codes: IBA biological aspect of ancestor

Genes annotated directly (1):
- GLRX (glutaredoxin): enables, IBA

Further genes annotated to more specific terms (3):
GSR TXNRD3 GSTO2

GO term: glutathione disulfide oxidoreductase activity
Catalysis of the reaction: 2 glutathione + electron acceptor = glutathione disulfide + electron donor.
Identifier: GO:0015038
Synonyms: glutathione disulphide oxidoreductase activity
Parent terms: is a disulfide oxidoreductase activity
Child terms with annotated genes: glutathione-disulfide reductase (NADPH) activity (2); glutathione dehydrogenase (ascorbate) activity (1)
